Tietz syndrome
Caenorhabditis elegans, Alliance of Genome Resources disease annotations

A syndrome that is characterized by congenital profound bilateral sensorineural hearing loss and generalized albino-like hypopigmentation of skin, eyes and hair that has material basis in mutation in the MITF gene on chromosome 3p13.

Identifier: DOID:0090002
Synonyms: albinism and complete nerve deafness; albinism-deafness of Tietz; hypopigmentation-deafness of Tietz; TADS; Tietz albinism-deafness syndrome
Parent terms: is a oculocutaneous albinism; is a autosomal dominant disease; is a syndrome; is a Deafness
Evidence codes: IEA electronic annotation

Associated genes (1):
- hlh-30 (Helix-loop-helix protein 30): implicated via orthology, IEA based on MITF (Hsa), Mitf (Mmu)
